Organism: Homo sapiens
Source: Rat Genome Database disease ontology annotations
Evidence codes: IAGP association of genotype and phenotype

Genes annotated directly (3):
- ALOXE3 (arachidonate epidermal lipoxygenase 3): IAGP from ClinVar PMID:16116617
- KRIT1 (KRIT1 ankyrin repeat containing): IAGP from ClinVar PMID:25741868
- PIK3CA (phosphatidylinositol-4,5-bisphosphate 3-kinase catalytic subunit alpha): IAGP from ClinVar PMID:15647370

Disease: Central Nervous System Venous Angioma
A vascular anomaly characterized by a radial or wedge-shaped arrangement of dilated VEINS draining into a larger vein in the brain, spinal cord, or the meninges. Veins in a venous angioma are surrounded by normal nervous tissue, unlike a CENTRAL NERVOUS SYSTEM CAVERNOUS HEMANGIOMA that lacks intervening nervous tissue. Drainage of venous angioma is fully integrated with the body's venous system, therefore, in most cases there is no clinical signs and rare bleeding.
Identifier: DOID:9006290
Synonyms: Cerebral Venous Angioma; Cerebral Venous Angiomas; Intracranial Venous Angioma; Intracranial Venous Angiomas
Parent terms: is a hemangioma; is a Central Nervous System Vascular Malformations
